# CHEMBL448246

Organism: Homo sapiens
Source: DSigDB
Evidence: PubChem bioassay activity

Targets (2):
- MMP13 (matrix metallopeptidase 13)
- PTBP1 (polypyrimidine tract binding protein 1)
